Set: GOBP_MOTOR_NEURON_AXON_GUIDANCE
Species: Homo sapiens
Database: MSigDB 2026.2.Hs, GO biological process
Description: motor neuron axon guidance
Exact source: GO:0008045

Members (17):
ARK2C, CHN1, EPHA4, FGF8, KIF5C, LHX1, LMO4, NRP1, NRP2, PLXNA3, PLXNA4, RAC1, RAC3, SEMA3A, SEMA3F, SLIT1, SLIT2
